Gene list: PMC8933915-12935 2022 2542 MOESM9 ESM.xlsx-MET GS-SAM MET
Species: Homo sapiens
Database: Enrichr library Rummagene kinases
Study: PMC8933915
Set type: gene sets mined from supplementary tables of open-access papers
Resource: https://rummagene.com/

Genes (16):
- CCNB1IP1 (cyclin B1 interacting protein 1)
- DDIT3 (DNA damage inducible transcript 3)
- EIF4A2 (eukaryotic translation initiation factor 4A2)
- ZNF277 (zinc finger protein 277)
- SEL1L3 (SEL1L family member 3)
- CREBRF (CREB3 regulatory factor)
- DDIT4 (DNA damage inducible transcript 4)
- GABARAPL1 (GABA type A receptor associated protein like 1)
- HERPUD1 (homocysteine inducible ER protein with ubiquitin like domain 1)
- YPEL2 (yippee like 2)
- ERN1 (endoplasmic reticulum to nucleus signaling 1)
- PNRC1 (proline rich nuclear receptor coactivator 1)
- JMY (junction mediating and regulatory protein, p53 cofactor)
- GABARAPL3 (GABA type A receptor associated protein like 3 (pseudogene))
- ASS1 (argininosuccinate synthase 1)
- ABCC3 (ATP binding cassette subfamily C member 3)
